# achromatopsia 3

Organism: Xenopus tropicalis
Source: Alliance of Genome Resources disease annotations
Evidence codes: IEA electronic annotation

An achromatopsia that has material basis in homozygous or compound heterozygous mutation in the CNGB3 gene on chromosome 8q2.

Associated genes (1):
- cngb3 (cyclic nucleotide gated channel beta 3): implicated via orthology, IEA based on CNGB3 (Hsa), Cngb3 (Mmu)

Identifier: DOID:0110008
Synonyms: ACHM1; ACHM 3; ACHM3; Achromatopsia (cone degeneration, hemeralopia); Achromatopsia with myopia; CNGB3-RELATED DISORDER
Parent terms: is a autosomal recessive disease; is a achromatopsia
